Relations of Homo sapiens ZNF48 in curated interaction databases, through Pathway Commons

ZNF48 interacts with ADARB1 (BioGRID) [PMID 33961781]; ANOS1 (BioGRID) [PMID 33961781]; APEX1 (BioGRID) [PMID 28986522]; APOBEC3C (IntAct/BioGRID) [PMID 32296183, 33961781]; BMS1 (BioGRID) [PMID 33961781]; BRIX1 (BioGRID) [PMID 33961781]; BYSL (IntAct/BioGRID) [PMID 32296183]; CEBPZ (BioGRID) [PMID 33961781]; CENPU (BioGRID) [PMID 33961781]; CEP55 (IntAct/BioGRID) [PMID 32296183]; CNBP (IntAct/BioGRID) [PMID 28514442]; CTCFL (BioGRID) [PMID 33961781]; DDX21 (BioGRID) [PMID 33961781]; DDX24 (BioGRID) [PMID 33961781]; DDX27 (BioGRID) [PMID 33961781]; DDX31 (BioGRID) [PMID 33961781]; DDX54 (BioGRID) [PMID 33961781]; DHX30 (BioGRID) [PMID 33961781]; DKC1 (BioGRID) [PMID 33961781]; EBNA1BP2 (BioGRID) [PMID 33961781]; EIF3E (IntAct/BioGRID) [PMID 32296183]; EP300 (BioGRID) [PMID 33742100]; ESR1 (IntAct/BioGRID) [PMID 31527615]; ESR2 (BioGRID) [PMID 29509190]; FBXO11 (BioGRID) [PMID 33961781].
ZNF48 interacts with FGFBP1 (BioGRID) [PMID 33961781]; FNDC11 (IntAct/BioGRID) [PMID 32296183]; FTSJ3 (BioGRID) [PMID 33961781]; FYTTD1 (BioGRID) [PMID 33961781]; GLE1 (BioGRID) [PMID 33961781]; GOLGA2 (IntAct/BioGRID) [PMID 32296183]; GOLGA6L9 (IntAct/BioGRID) [PMID 32296183]; GTPBP2 (BioGRID) [PMID 33961781]; GTPBP4 (BioGRID) [PMID 33961781]; H1-1 (IntAct/BioGRID) [PMID 26186194, 28514442]; H1-4 (IntAct/BioGRID) [PMID 28514442, 33961781]; H4C1 (BioGRID) [PMID 30804502]; H4C11 (BioGRID) [PMID 30804502]; H4C12 (BioGRID) [PMID 30804502]; H4C13 (BioGRID) [PMID 30804502]; H4C14 (BioGRID) [PMID 30804502]; H4C15 (BioGRID) [PMID 30804502]; H4C16 (BioGRID) [PMID 30804502]; H4C2 (BioGRID) [PMID 30804502]; H4C3 (BioGRID) [PMID 30804502]; H4C4 (BioGRID) [PMID 30804502]; H4C5 (BioGRID) [PMID 30804502]; H4C6 (BioGRID) [PMID 30804502]; H4C8 (BioGRID) [PMID 30804502]; H4C9 (BioGRID) [PMID 30804502].
ZNF48 interacts with HOOK2 (IntAct/BioGRID) [PMID 32296183]; HP1BP3 (BioGRID) [PMID 33961781]; ILF3 (BioGRID) [PMID 33961781]; LIN28A (IntAct) [PMID 34816099]; MAGEB2 (BioGRID) [PMID 33961781]; MAK16 (BioGRID) [PMID 33961781]; MORF4L2 (IntAct/BioGRID) [PMID 32296183]; MPHOSPH10 (BioGRID) [PMID 33961781]; MTUS2 (IntAct/BioGRID) [PMID 32296183]; MYBBP1A (BioGRID) [PMID 33961781]; MYC (BioGRID) [PMID 35013218]; MYCN (BioGRID) [PMID 35013218]; NCL (BioGRID) [PMID 33961781]; NIFK (IntAct/BioGRID) [PMID 26186194, 28514442]; NIP7 (BioGRID) [PMID 33961781]; NMNAT1 (BioGRID) [PMID 33961781]; NOC2L (BioGRID) [PMID 33961781]; NOC3L (BioGRID) [PMID 33961781]; NOP2 (BioGRID) [PMID 33961781]; NOTCH2 (BioGRID) [PMID 33961781]; NSA2 (BioGRID) [PMID 33961781]; NVL (BioGRID) [PMID 33961781]; OGT (BioGRID) [PMID 32994395]; OSBPL3 (IntAct/BioGRID) [PMID 32296183]; PATZ1 (BioGRID) [PMID 33961781].
ZNF48 interacts with PDCD11 (BioGRID) [PMID 33961781]; PPAN (BioGRID) [PMID 33961781]; PRDM15 (BioGRID) [PMID 33961781]; PRKRA (BioGRID) [PMID 33961781]; PRPF31 (IntAct/BioGRID) [PMID 32296183]; PUM3 (BioGRID) [PMID 33961781]; PUSL1 (BioGRID) [PMID 33961781]; RBM28 (BioGRID) [PMID 33961781]; RBM34 (IntAct/BioGRID) [PMID 28514442, 33961781]; REXO4 (BioGRID) [PMID 33961781]; RPF2 (BioGRID) [PMID 33961781]; RPL10A (BioGRID) [PMID 33961781]; RPL11 (BioGRID) [PMID 33961781]; RPL13 (BioGRID) [PMID 33961781]; RPL13A (BioGRID) [PMID 33961781]; RPL15 (BioGRID) [PMID 33961781]; RPL17 (BioGRID) [PMID 33961781]; RPL18 (BioGRID) [PMID 33961781]; RPL18A (BioGRID) [PMID 33961781]; RPL21 (BioGRID) [PMID 33961781]; RPL22 (BioGRID) [PMID 33961781]; RPL23A (BioGRID) [PMID 33961781]; RPL26L1 (BioGRID) [PMID 33961781]; RPL27 (BioGRID) [PMID 33961781]; RPL27A (BioGRID) [PMID 33961781].
ZNF48 interacts with RPL3 (BioGRID) [PMID 33961781]; RPL30 (BioGRID) [PMID 33961781]; RPL32 (BioGRID) [PMID 33961781]; RPL36 (BioGRID) [PMID 33961781]; RPL37A (BioGRID) [PMID 33961781]; RPL4 (BioGRID) [PMID 33961781]; RPL5 (BioGRID) [PMID 33961781]; RPL7A (BioGRID) [PMID 33961781]; RPL7L1 (BioGRID) [PMID 33961781]; RPL8 (BioGRID) [PMID 33961781]; RPLP0 (BioGRID) [PMID 33961781]; RPLP2 (BioGRID) [PMID 33961781]; RPS10 (BioGRID) [PMID 33961781]; RPS26P11 (BioGRID) [PMID 33961781]; RPS3 (BioGRID) [PMID 33961781]; RPS6 (BioGRID) [PMID 33961781]; RPS8 (BioGRID) [PMID 33961781]; RPS9 (BioGRID) [PMID 33961781]; RRP8 (IntAct/BioGRID) [PMID 28514442, 33961781]; RRS1 (BioGRID) [PMID 33961781]; RSL1D1 (BioGRID) [PMID 33961781]; SART3 (IntAct/BioGRID) [PMID 28514442]; SDAD1 (BioGRID) [PMID 33961781]; SF3B4 (IntAct/BioGRID) [PMID 32296183]; SNRNP70 (BioGRID) [PMID 29802200].
ZNF48 interacts with SRRM1 (BioGRID) [PMID 33961781]; SRSF1 (BioGRID) [PMID 33961781]; SRSF4 (BioGRID) [PMID 33961781]; STAU1 (BioGRID) [PMID 33961781]; SURF6 (BioGRID) [PMID 33961781]; TACC1 (IntAct/BioGRID) [PMID 32296183]; TAF1A (BioGRID) [PMID 33961781]; TAF1B (BioGRID) [PMID 33961781]; TAF1C (BioGRID) [PMID 33961781]; TAF1D (BioGRID) [PMID 33961781]; TENT4B (BioGRID) [PMID 33961781]; TLE5 (IntAct/BioGRID) [PMID 32296183]; TOP3B (BioGRID) [PMID 35748872]; TRIM41 (IntAct/BioGRID) [PMID 32296183]; TTF1 (BioGRID) [PMID 33961781]; TUT7 (BioGRID) [PMID 33961781]; TXLNG (BioGRID) [PMID 33961781]; URB1 (BioGRID) [PMID 33961781]; URB2 (BioGRID) [PMID 33961781]; WDR36 (BioGRID) [PMID 33961781]; YTHDC2 (BioGRID) [PMID 33961781]; ZBTB47 (BioGRID) [PMID 33961781]; ZFP62 (BioGRID) [PMID 33961781]; ZNF121 (BioGRID) [PMID 33961781]; ZNF22 (BioGRID) [PMID 33961781].
ZNF48 interacts with ZNF317 (BioGRID) [PMID 33961781]; ZNF346 (BioGRID) [PMID 33961781]; ZNF467 (BioGRID) [PMID 33961781]; ZNF512 (BioGRID) [PMID 33961781]; ZNF629 (BioGRID) [PMID 33961781]; ZNF714 (BioGRID) [PMID 33961781]; ZNF770 (BioGRID) [PMID 33961781]; ZNF774 (IntAct/BioGRID) [PMID 32296183]; ZNF792 (IntAct/BioGRID) [PMID 32296183]; ZNF800 (BioGRID) [PMID 33961781].